Organism: Homo sapiens
Source: Harmonizome dataset Pathway Commons Protein-Protein Interactions
Set type: interacting protein
Association: protein-protein associations from low-throughput or high-throughput protein-protein interaction data
Measurement: association by data aggregation

Genes (57):
- AKT1 (AKT serine/threonine kinase 1)
- BAG2 (BAG cochaperone 2)
- BCL2L1 (BCL2 like 1)
- BCL2L2-PABPN1 (BCL2L2-PABPN1 readthrough)
- CDC37 (cell division cycle 37, HSP90 cochaperone)
- COPS8 (COP9 signalosome subunit 8)
- CRLS1 (cardiolipin synthase 1)
- EED (embryonic ectoderm development)
- FBXO7 (F-box protein 7)
- HNF4A (hepatocyte nuclear factor 4 alpha)
- HSP90AA1 (heat shock protein 90 alpha family class A member 1)
- HSP90AB1 (heat shock protein 90 alpha family class B member 1)
- HSPA1B (heat shock protein family A (Hsp70) member 1B)
- HSPA4 (heat shock protein family A (Hsp70) member 4)
- HTRA2 (HtrA serine peptidase 2)
- IRAK1 (interleukin 1 receptor associated kinase 1)
- IRS4 (insulin receptor substrate 4)
- KIF11 (kinesin family member 11)
- MAP1B (microtubule associated protein 1B)
- MAP1LC3A (microtubule associated protein 1 light chain 3 alpha)
- MAP1LC3B (microtubule associated protein 1 light chain 3 beta)
- MAP3K7 (mitogen-activated protein kinase kinase kinase 7)
- MAPKAP1 (MAPK associated protein 1)
- MARK2 (microtubule affinity regulating kinase 2)
- MCL1 (MCL1 apoptosis regulator, BCL2 family member)
- NEDD8 (NEDD8 ubiquitin like modifier)
- NRF1 (nuclear respiratory factor 1)
- PARK7 (Parkinsonism associated deglycase)
- PARL (presenilin associated rhomboid like)
- PGAM5 (PGAM family member 5, mitochondrial serine/threonine protein phosphatase)
- PRKDC (protein kinase, DNA-activated, catalytic subunit)
- PRKN (parkin RBR E3 ubiquitin protein ligase)
- PSMC6 (proteasome 26S subunit, ATPase 6)
- PSMD1 (proteasome 26S subunit, non-ATPase 1)
- PSMD2 (proteasome 26S subunit ubiquitin receptor, non-ATPase 2)
- PTEN (phosphatase and tensin homolog)
- RB1CC1 (RB1 inducible coiled-coil 1)
- RHOT1 (ras homolog family member T1)
- RICTOR (RPTOR independent companion of MTOR complex 2)
- RPS27A (ribosomal protein S27a)
- SARM1 (sterile alpha and TIR motif containing 1)
- SENP8 (SUMO peptidase family member, NEDD8 specific)
- SNCA (synuclein alpha)
- SNCAIP (synuclein alpha interacting protein)
- TIMM23 (translocase of inner mitochondrial membrane 23)
- TOLLIP (toll interacting protein)
- TOMM20 (translocase of outer mitochondrial membrane 20)
- TOMM22 (translocase of outer mitochondrial membrane 22)
- TOMM40 (translocase of outer mitochondrial membrane 40)
- TOMM70 (translocase of outer mitochondrial membrane 70)
- TRAF6 (TNF receptor associated factor 6)
- TRAP1 (TNF receptor associated protein 1)
- TUBA1A (tubulin alpha 1a)
- TUBB (tubulin beta class I)
- UBC (ubiquitin C)
- UBE2M (ubiquitin conjugating enzyme E2 M)
- VIM (vimentin)

Set: PINK1
PTEN induced putative kinase 1. This gene encodes a serine/threonine protein kinase that localizes to mitochondria. It is thought to protect cells from stress-induced mitochondrial dysfunction. Mutations in this gene cause one form of autosomal recessive early-onset Parkinson disease. [provided by RefSeq, Jul 2008] (NCBI Entrez Gene Database, 65018)
Link: http://www.ncbi.nlm.nih.gov/gene/65018
